Organism: Homo sapiens
Source: Enrichr library PFOCR Pathways 2023
Set type: genes read from a pathway figure of a published paper
Resource: https://pfocr.wikipathways.org/

Genes (14):
MTOR TCF4 CCR7 CD86 CD4 CD80 FOXP3 CCL4 XCR1 CD8A LRP6 LRP5 IL10 XCL1

Gene set: PMC7039855 F2
Study: PMC7039855
